# Hallucinations

Organism: Rattus norvegicus
Source: Rat Genome Database disease ontology annotations
Evidence codes: ISO sequence orthology

Subjectively experienced sensations in the absence of an appropriate stimulus, but which are regarded by the individual as real. They may be of organic origin or associated with MENTAL DISORDERS.

Genes annotated directly (30):
- Brat1 (BRCA1-associated ATM activator 1): ISO from ClinVar PMID:26467025
- Cacna1h (calcium voltage-gated channel subunit alpha1 H): ISO from ClinVar PMID:15048902
- Cck (cholecystokinin): ISO PMID:12777967
- Cckar (cholecystokinin A receptor): ISO PMID:10572328; ISO PMID:12777967
- Chek2 (checkpoint kinase 2): ISO from ClinVar PMID:10617473
- Col1a1 (collagen type I alpha 1 chain): ISO from ClinVar PMID:16786509
- Dmd (dystrophin): ISO from ClinVar PMID:25741868
- Ears2 (glutamyl-tRNA synthetase 2, mitochondrial): ISO from ClinVar PMID:22492562
- Gamt (guanidinoacetate N-methyltransferase): ISO from ClinVar PMID:24415674
- Hivep2 (HIVEP zinc finger 2): ISO from ClinVar PMID:12527760
- Homer1 (homer scaffold protein 1): ISO from CTD PMID:24126708
- Htr2a (5-hydroxytryptamine receptor 2A): ISO from CTD PMID:29748632
- Kcnh2 (potassium voltage-gated channel subfamily H member 2): ISO from ClinVar PMID:10973849
- Lrsam1 (leucine rich repeat and sterile alpha motif containing 1): ISO from ClinVar PMID:25741868
- Max (MYC associated transcriptional regulator X): ISO from ClinVar PMID:25741868
- Mcph1 (microcephalin 1): ISO from ClinVar PMID:28492532
- Mrpl3 (mitochondrial ribosomal protein L3): ISO from ClinVar PMID:28492532
- Notch1 (notch receptor 1): ISO from ClinVar PMID:25741868
- Notch3 (notch receptor 3): ISO from ClinVar PMID:11102981
- Pik3cd (phosphatidylinositol-4,5-bisphosphate 3-kinase, catalytic subunit delta): ISO from ClinVar PMID:28492532
- Pnpo (pyridoxamine 5'-phosphate oxidase): ISO from ClinVar PMID:17216302
- Ppm1d (protein phosphatase, Mg2+/Mn2+ dependent, 1D): ISO from ClinVar PMID:25741868
- Scn4a (sodium voltage-gated channel alpha subunit 4): ISO from ClinVar PMID:1310898
- Scn8a (sodium voltage-gated channel alpha subunit 8): ISO from ClinVar PMID:25741868
- Slc6a1 (solute carrier family 6 member 1): ISO from ClinVar PMID:28492532
- Synj1 (synaptojanin 1): ISO from ClinVar PMID:28492532
- Tardbp (TAR DNA binding protein): ISO from ClinVar PMID:18309045
- Tmprss3 (transmembrane serine protease 3): ISO from ClinVar PMID:16283880
- Tsc2 (TSC complex subunit 2): ISO from ClinVar PMID:25741868
- Utp20 (UTP20 small subunit processome component): ISO from ClinVar PMID:25741868

Genes annotated directly: ISO from ClinVar (5):
- Ash1l (ASH1 like histone lysine methyltransferase)
- Hnrnpu (heterogeneous nuclear ribonucleoprotein U)
- Htr2c (5-hydroxytryptamine receptor 2C)
- Ltbp4 (latent transforming growth factor beta binding protein 4)
- Tcf4 (transcription factor 4)

Identifier: DOID:9003126
Synonyms: Auditory Hallucination; Auditory Hallucinations; Body Sensation Hallucination; Body Sensation Hallucinations; Dissociative Hallucination; Dissociative Hallucinations
Parent terms: is a Perceptual Disorders
